lissencephaly 1
Rattus norvegicus, Rat Genome Database disease ontology annotations

A lissencephaly characterized by an abnormally thick cortex, reduced or abnormal lamination, and diffuse neuronal heterotopia that has material basis in heterozygous mutation in the PAFAH1B1 gene on chromosome 17p13.3.

Identifier: DOID:0112237
Synonyms: ILS; LIS1; LISSENCEPHALY, CLASSIC; LISSENCEPHALY DUE TO LIS1 MUTATION; LISSENCEPHALY SEQUENCE, ISOLATED; PAFAH1B1-related lissencephaly
Parent terms: is a lissencephaly; is a autosomal dominant disease
Evidence codes: ISO sequence orthology

Genes annotated directly (4):
- Dcx (doublecortin): ISO from ClinVar PMID:10915612
- Lamb1 (laminin subunit beta 1): ISO from ClinVar PMID:16199547
- Pafah1b1 (platelet-activating factor acetylhydrolase 1b, regulatory subunit 1): ISO from OMIM; ISO from ClinVar PMID:11115846
- Tuba1a (tubulin, alpha 1A): ISO from ClinVar PMID:25741868
